# inositol-1,4-bisphosphate 1-phosphatase activity

Organism: Rattus norvegicus
Source: Gene Ontology annotations
Aspect: molecular function
Evidence codes: IDA direct assay; IEA electronic annotation; ISO sequence orthology

Catalysis of the reaction: 1D-myo-inositol 1,4-bisphosphate + H2O = 1D-myo-inositol 4-phosphate + phosphate.

Genes annotated directly (2):
- Bpnt1 (3'(2'), 5'-bisphosphate nucleotidase 1): enables, IDA PMID:10347153; IEA; ISO
- Inpp1 (inositol polyphosphate-1-phosphatase): enables, IEA

Identifier: GO:0004441
Parent terms: is a inositol bisphosphate phosphatase activity
